Gene list: regulation of extent of cell growth (GO:0061387)
Species: Caenorhabditis elegans
Database: WormEnrichr library GO Biological Process GeneRIF Predicted zscore
Set type: genes predicted for the term from their co-expression with genes already linked to it

Genes (200):
hrpa-1, src-1, arrd-4, snrp-200, apc-17, spat-3, sdc-3, ulp-2, F54B3.1, vab-1, mcd-1, taf-3, htz-1, tam-1, K10C3.4, Y79H2A.3, F28H6.4, fbxc-40, pbrm-1, top-2, unc-40, let-526, dpy-27, icp-1, zfp-1,
osm-3, unc-26, teg-4, ani-1, emb-5, smc-4, spr-5, isw-1, Y38C1BA.1, zen-4, npp-21, him-1, citk-1, bet-2, pqn-20, mcm-7, rme-6, sax-3, hrpr-1, ccr-4, cdl-1, mep-1, tsct-2, tres-1, trpp-9,
mig-38, sax-7, sam-10, lin-15B, coh-1, bltp-2, citk-2, pqn-41, cbp-1, phf-10, let-363, scc-3, rpi-2, sop-3, unc-34, cnt-2, pqe-1, chd-7, mtm-3, lsy-12, lin-13, pqn-59, mrck-1, egl-27, smgl-2,
nurf-1, tba-1, zyg-9, magi-1, T24B8.7, dgk-4, spt-5, pig-1, pola-1, npp-3, ubr-5, sur-2, dpy-28, ppm-1.D, swsn-2.2, rbr-2, dcr-1, swsn-4, smk-1, kin-4, mes-3, swsn-7, sin-3, smc-3, edc-4,
C52B9.8, tlk-1, bmk-1, F46H5.4, B0511.12, lex-1, attf-3, Y48G1C.8, vps-50, tra-2, swsn-1, ssl-1, vps-15, F25G6.1, let-711, hrpu-1, Y75B8A.19, cam-1, asd-1, chdp-1, hmp-2, fnip-2, spdl-1, pqn-65, let-765,
pqn-15, Y67H2A.10, npp-10, daf-1, pqn-87, let-418, dpy-22, sop-2, hil-3, chd-3, inx-3, wnk-1, nrde-3, pkn-1, gsox-1, prp-8, taf-1, F12F6.1, ten-1, C32D5.10, alg-2, baz-2, rig-4, T26C12.3, csk-1,
unc-84, pxd-1, cdc-25.2, sftb-1, ama-1, pole-1, scc-1, dpy-21, T04C9.1, adr-1, ptp-3, apr-1, npp-6, bed-1, R01E6.7, dip-2, sdc-1, rgr-1, cls-3, pis-1, hcp-6, mab-20, set-16, nono-1, panl-3,
elks-1, gex-2, lin-15A, pfs-2, apc-1, xpo-1, npp-8, ced-9, efn-4, cbpl-1, capg-1, trr-1, mel-28, Y50D7A.8, rad-54.L2, R04E5.8, nfi-1, gei-6, swsn-6, Y77E11A.7, jmjd-2, C03E10.3, atm-1, C50F2.2, unc-71
